Organism: Mus musculus
Source: CellMarker 2.0
Tissue: Kidney
Condition: normal

Marker genes (1):
- Asb2 (ankyrin repeat and SOCS box-containing 2): experiment (PMID 30826016)

Cell type: Polymorphonuclear leukocyte, Kidney
Cell Ontology: CL:0000094
Papers: Representation and relative abundance of cell-type selective markers in whole-kidney RNA-Seq data. Kidney international 2019 (PMID 30826016)
